Organism: Escherichia coli K-12
Source: Gene Ontology annotations
Aspect: cellular component
Evidence codes: IBA biological aspect of ancestor; IPI physical interaction

Genes annotated directly (2):
- thiH: part of, IPI PMID:12650933; IBA
- thiG (1-deoxy-D-xylulose 5-phosphate:thiol sulfurtransferase): part of, IPI PMID:12650933; IBA

GO term: 2-iminoacetate synthase complex
A protein complex which is capable of 2-iminoacetate synthase activity.
Identifier: GO:1902508
Parent terms: is a catalytic complex
